# keratoconus

Organism: Homo sapiens
Source: Rat Genome Database disease ontology annotations
Evidence codes: EXP inferred from experiment; IAGP association of genotype and phenotype; IEP expression pattern; ISS sequence or structural similarity

A corneal disease characterized by structural changes within the cornea causing it to thin and change, leading to a protruding conical shape.

Genes annotated directly (21):
- PLOD1 (procollagen-lysine,2-oxoglutarate 5-dioxygenase 1): IAGP from ClinVar PMID:25741868
- CNTF (ciliary neurotrophic factor): IEP PMID:23489213
- BDNF (brain derived neurotrophic factor): IEP PMID:23489213
- FGA (fibrinogen alpha chain): IEP PMID:24194634
- TSC1 (TSC complex subunit 1): IAGP from ClinVar PMID:25741868
- IL1RN (interleukin 1 receptor antagonist): susceptibility, IAGP PMID:23462747
- IL1A (interleukin 1 alpha): IAGP PMID:19043479
- MMP2 (matrix metallopeptidase 2): IEP PMID:22580443
- KERA (keratocan): IEP PMID:11683372
- VSX1 (visual system homeobox 1): EXP from CTD PMID:11978762
- XYLT2 (xylosyltransferase 2): IAGP from ClinVar PMID:26027496
- PPIP5K2 (diphosphoinositol pentakisphosphate kinase 2): ISS from MouseDO
- SLC2A10 (solute carrier family 2 member 10): IAGP from ClinVar PMID:17935213; IAGP from ClinVar PMID:18774132
- IL1B (interleukin 1 beta): IAGP PMID:23592922
- FLG (filaggrin): onset, IAGP PMID:21701148
- BMP4 (bone morphogenetic protein 4): IEP PMID:19956410
- FNDC3B (fibronectin type III domain containing 3B): EXP from CTD PMID:23291589
- CC2D2A (coiled-coil and C2 domain containing 2A): IAGP from ClinVar PMID:19574260
- HGF (hepatocyte growth factor): IAGP PMID:24416191
- FOXO1 (forkhead box O1): EXP from CTD PMID:23291589
- PON1 (paraoxonase 1): IEP PMID:23441349 | severity, IEP PMID:24148525

Genes annotated directly: IAGP from ClinVar (24):
ALDH3A1, COL4A1, COL5A2, COL5A3, DAB2IP, DOP1B, EML6, IGF1R, KIR2DL1, KIR3DL1, LRP6, MUC5AC, NANOGP8, NBEAL2, NBPF19, NF1, NFATC3, PIK3CG, PPP3CC, PTK6, SCAPER, TSC22D2, UCMA, VANGL1

Further genes annotated to more specific terms (6):
- TUBA3D (tubulin alpha 3d)
- ZNF469 (zinc finger protein 469)
- SKP1 (S-phase kinase associated protein 1)
- MIR184 (microRNA 184)
- IL17B (interleukin 17B)
- HOMER3 (homer scaffold protein 3)

Identifier: DOID:10126
Synonyms: conical cornea
Parent terms: is a corneal disease
Child terms with annotated genes: EDICT Syndrome (1); Keratoconus 1 (4); Keratoconus 9 (1); Keratoconus 5 (1)
